microRNA set: thyroid gland development
Species: Homo sapiens
Database: miEAA, miRPathDB GO Biological process mature

microRNAs (9):
hsa-miR-497-5p hsa-miR-5003-5p hsa-miR-708-5p hsa-miR-203a-3p hsa-miR-550a-3p hsa-miR-6820-5p hsa-miR-200a-3p hsa-miR-199a-5p hsa-miR-9-3p
